microvesicle (GO:1990742)
Mus musculus, miEAA, GO Annotations indirect mature

microRNAs (3):
mmu-miR-223-3p, mmu-miR-34b-5p, mmu-miR-758-3p
